Regulation of RNA Metabolic Process (GO:0051252)
Homo sapiens, Enrichr library GO Biological Process 2026

Set type: genes annotated to a Gene Ontology biological process
Resource: http://www.geneontology.org/

Genes (19):
- OAS3 (2'-5'-oligoadenylate synthetase 3)
- NOVA2 (NOVA alternative splicing regulator 2)
- RC3H2 (ring finger and CCCH-type domains 2)
- SART3 (spliceosome associated factor 3, U4/U6 recycling protein)
- FMR1 (fragile X messenger ribonucleoprotein 1)
- TUT1 (terminal uridylyl transferase 1, U6 snRNA-specific)
- RASA1 (RAS p21 protein activator 1)
- USP15 (ubiquitin specific peptidase 15)
- OAS1 (2'-5'-oligoadenylate synthetase 1)
- FXR1 (FMR1 autosomal homolog 1)
- PDE3A (phosphodiesterase 3A)
- YTHDF2 (YTH N6-methyladenosine RNA binding protein F2)
- METTL18 (methyltransferase 18, RPL3 N3(tau)-histidine)
- MITF (melanocyte inducing transcription factor)
- USP36 (ubiquitin specific peptidase 36)
- MED1 (mediator complex subunit 1)
- RC3H1 (ring finger and CCCH-type domains 1)
- ZBTB48 (zinc finger and BTB domain containing 48)
- FXR2 (FMR1 autosomal homolog 2)
